# NCEH1

Organism: Homo sapiens
Source: miEAA, NPInter mature

microRNAs (31):
hsa-miR-140-3p, hsa-miR-4269, hsa-miR-563, hsa-miR-759, hsa-miR-2276-3p, hsa-miR-3133, hsa-miR-361-3p, hsa-miR-33a-3p, hsa-miR-30c-1-3p, hsa-miR-452-3p, hsa-miR-26b-3p, hsa-miR-551b-3p, hsa-miR-3182, hsa-miR-548k, hsa-miR-2115-3p, hsa-miR-1297, hsa-miR-744-3p, hsa-miR-367-3p, hsa-miR-380-3p, hsa-miR-30b-3p, hsa-miR-1321, hsa-miR-4465, hsa-miR-548c-3p, hsa-miR-3163, hsa-miR-1197,
hsa-miR-33b-3p, hsa-miR-30a-3p, hsa-miR-26a-2-3p, hsa-miR-30d-3p, hsa-miR-30e-3p, hsa-miR-374a-3p
